Organism: Homo sapiens
Source: miEAA, NPInter mature

microRNAs (2):
hsa-miR-363-5p, hsa-miR-493-5p

microRNA set: RP11-403P17.3
